APLNR
Homo sapiens, miEAA, miRTarBase mature

microRNAs (2):
- hsa-miR-10b-5p
- hsa-miR-16-5p
